Gene list: RDH13
Species: Homo sapiens
Database: Harmonizome dataset Pathway Commons Protein-Protein Interactions
Description: retinol dehydrogenase 13 (all-trans/9-cis). This gene encodes a mitochondrial short-chain dehydrogenase/reductase, which catalyzes the reduction and oxidation of retinoids. The encoded enzyme may function in retinoic acid production and may also protect the mitochondria against oxidative stress. Alternatively spliced transcript variants have been described. [provided by RefSeq, Mar 2009] (NCBI Entrez Gene Database, 112724)
Link: http://www.ncbi.nlm.nih.gov/gene/112724
Set type: interacting protein
Association: protein-protein associations from low-throughput or high-throughput protein-protein interaction data
Measurement: association by data aggregation

Genes (259):
SEC22B, CANX, GLUD1, COMT, NLRX1, LPCAT1, RAB4A, YWHAQ, HAX1, DYNC1LI2, RPN1, DHRS7, PYCR2, NEDD8, CYP51A1, SPTLC2, PGRMC1, CERS1, COX15, ATP2B4, MED27, HSD17B12, MED25, FANCD2, SPAG5,
DHRS7B, NUP210, OMA1, MAVS, MED12, OCIAD2, POLR2B, COX6C, UBE3C, YWHAZ, ATP5PO, YME1L1, PGAM5, NCLN, RAB11A, TRIP13, NUP93, ECSIT, PTGES2, GNPAT, TIMM50, AIFM1, TUFM, IPO8, ATAD3A,
TMEM161A, PSKH1, MED17, SLC25A12, TM9SF4, HACD3, MED29, MED23, RAB6A, PSMC6, WRNIP1, KLHDC2, NDUFAF1, ATP2A2, ATP5F1C, DNAJB12, RDH11, SMC3, LRRC59, SRP72, SFXN4, COX4I1, ESYT2, NIPSNAP1, COX11,
ESYT1, CLPB, RAB7A, ATP5F1A, MRPL40, TMEM177, UBC, XPO5, MTDH, RAB14, MED4, HADHA, POLR2A, CLCC1, LRPPRC, XPO1, MED8, NOP58, DYNC1H1, SLC25A3, MED20, TUBB4B, TIMMDC1, RFC3, RAB2A,
TMEM223, SCCPDH, FDFT1, AGPS, PIKFYVE, AKAP8L, RUVBL1, TIMM21, HUWE1, STT3A, DNAJB1, MRPL46, MED13L, PRKDC, COX16, MOGS, GADD45G, SCO2, DDOST, TMX1, MICOS10, CLPTM1, YWHAE, ATP5F1B, ARFGEF1,
SCAMP3, MTX1, CDK19, MED26, COX5A, EPHX1, OSBPL8, HLA-C, RPL3, RAD23B, ATP1B3, FAF2, BCAP31, DHCR7, ATAD3B, PTPN1, VAC14, DPM1, SPTLC1, MED13, COA3, NOMO1, SCFD1, KPNA2, ATR,
ARFGEF2, PTOV1, CSTF1, NDUFS3, RAB5C, RAI14, SLC25A6, HM13, HSPD1, TUBA1C, MED9, COPA, ATP1A1, ACSL1, SRP68, PGRMC2, MON2, CAD, SUCLA2, TFRC, PHGDH, VAT1, EMD, MED24, UNC45A,
TRIM28, HECTD1, HEATR1, SLC25A11, CIP2A, TBC1D15, SLC7A5, PRKAR2A, PNKD, TRAP1, IPO7, AUP1, SLC25A5, MRPL48, VCP, ALDH3A2, NDUFC2, CYB5R3, MED15, GCN1, HSPA8, SMC1A, STT3B, DNAJA1, SACM1L,
NDUFS2, ACSL3, NUP205, CMC1, CLPX, DNAJA2, TOR1AIP1, RTN4, RPL14, TUBA1B, APMAP, DDX20, GDPD1, GOLGA2, TTI1, ARL8B, SMIM20, ATP5PB, COPB2, DYNC1I2, PPT1, YWHAG, PPP6C, YWHAB, AFG3L2,
COX14, CYP3A5, CAPRIN1, TMED9, NSDHL, RAB8A, GPAT4, DYNC1LI1, SEC61A1, COA1, SLC3A2, DDB1, LMBR1, COPB1, LMAN2, TP53, HSPA1B, SURF1, MDN1, MED16, LETM1, TBCD, ACSL4, B3GNT1, SRPRB,
MED14, CCNC, TRAFD1, TOMM70, TMEM70, TNPO1, RAB5B, SFXN1, FAR1
